Organism: Mus musculus
Source: Enrichr library WikiPathways 2016
Set type: genes taking part in a curated pathway
Resource: http://www.wikipathways.org/index.php/Download_Pathways

Genes (46):
- Apoc2 (apolipoprotein C2)
- Arhgef26 (Rho guanine nucleotide exchange factor 26)
- Bcl6 (B cell leukemia/lymphoma 6)
- Bdnf (brain derived neurotrophic factor)
- Cdon (cell adhesion associated, oncogene regulated)
- Creb1 (cAMP responsive element binding protein 1)
- Csrp1 (cysteine and glycine-rich protein 1)
- Ctcf (CCCTC-binding factor)
- Dlx5 (distal-less homeobox 5)
- E2f1 (E2F transcription factor 1)
- Ezh2 (enhancer of zeste 2 polycomb repressive complex 2 subunit)
- Fgf2 (fibroblast growth factor 2)
- Fgf3 (fibroblast growth factor 3)
- Fgf4 (fibroblast growth factor 4)
- Fut8 (fucosyltransferase 8)
- Gabrr2 (gamma-aminobutyric acid type A receptor subunit rho 2)
- Gad1 (glutamate decarboxylase 1)
- Gamt (guanidinoacetate methyltransferase)
- Gprin1 (G protein-regulated inducer of neurite outgrowth 1)
- Grin1 (glutamate receptor, ionotropic, NMDA1 (zeta 1))
- Hnrnpf (heterogeneous nuclear ribonucleoprotein F)
- Hnrnph1 (heterogeneous nuclear ribonucleoprotein H1)
- Mecp2 (methyl CpG binding protein 2)
- Mef2c (myocyte enhancer factor 2C)
- Mag (myelin-associated glycoprotein)
- Myt1 (myelin transcription factor 1)
- Ncor1 (nuclear receptor co-repressor 1)
- Nf1 (neurofibromin 1)
- Cnp (2',3'-cyclic nucleotide 3' phosphodiesterase)
- Nrep (neuronal regeneration related protein)
- Oprk1 (opioid receptor, kappa 1)
- Pou3f2 (POU domain, class 3, transcription factor 2)
- Pou4f1 (POU domain, class 4, transcription factor 1)
- Mbp (myelin basic protein)
- Prpf3 (pre-mRNA processing factor 3)
- Rbfox1 (RNA binding protein, fox-1 homolog (C. elegans) 1)
- Rest (RE1-silencing transcription factor)
- Sin3a (SIN3 transcription regulator family member A)
- Smc3 (structural maintenance of chromosomes 3)
- Sp1 (trans-acting transcription factor 1)
- Sp3 (trans-acting transcription factor 3)
- Sst (somatostatin)
- Taf1 (TATA-box binding protein associated factor 1)
- Tap1 (transporter 1, ATP-binding cassette, sub-family B (MDR/TAP))
- Tet1 (tet methylcytosine dioxygenase 1)
- Ybx1 (Y box protein 1)

Set: Mecp2 and Associated Rett Syndrome Mus musculus WP2910
